GO term: fusion of sperm to egg plasma membrane involved in single fertilization
Species: Canis lupus familiaris
Database: Gene Ontology annotations
Description: The binding and fusion of a sperm, with the plasma membrane of the oocyte as part of the process of single fertilization. In sperm with flagella, binding occurs at the posterior (post-acrosomal) region of the sperm head.
Identifier: GO:0007342
Parent terms: is a cellular process involved in reproduction in multicellular organism; part of single fertilization
Aspect: biological process
Evidence codes: IBA biological aspect of ancestor; IEA electronic annotation

Genes annotated directly: involved in, IEA; IBA (7):
FIMP1, TMEM95, EQTN, SPACA6, SOFU1, SPESP1, IZUMO1

Genes annotated directly: involved in, IEA (11):
CD9 LOC609612 A0A8I3N5K8 SPPL2C LOC476816 A0A8I3MHS7 DCST1 SPATA46 A0A8I3P6E3 SPAM1 A0A8I3PRP0

Genes annotated directly: involved in, IBA; IEA (7):
FREY1, IZUMO1R, LOC119868914, LOC480492, LYZL4, SPACA3, SPACA5
